microRNA set: IFT57
Species: Homo sapiens
Database: miEAA, NPInter mature

microRNAs (2):
hsa-miR-365a-3p, hsa-miR-365b-3p
